Organism: Dictyostelium discoideum
Source: Gene Ontology annotations
Aspect: biological process
Evidence codes: IBA biological aspect of ancestor

Genes annotated directly: involved in, IBA (6):
maoC-2 maoA maoB-1 maoD maoB-2 maoC-1

GO term: serotonin metabolic process
The chemical reactions and pathways involving serotonin (5-hydroxytryptamine), a monoamine neurotransmitter occurring in the peripheral and central nervous systems, also having hormonal properties.
Identifier: GO:0042428
Synonyms: serotonin metabolism
Parent terms: is a phenol-containing compound metabolic process; is a indole-containing compound metabolic process
